Organism: Rattus norvegicus
Source: Gene Ontology annotations
Aspect: molecular function
Evidence codes: IBA biological aspect of ancestor; IDA direct assay; IEA electronic annotation; ISO sequence orthology; ISS sequence or structural similarity

Genes annotated directly (9):
- Ppp1r9b (protein phosphatase 1, regulatory subunit 9B): enables, IBA; IEA; ISO
- Rapsn (receptor-associated protein of the synapse): enables, IEA
- Akap6 (A-kinase anchoring protein 6): enables, IDA PMID:10413680
- Atg14 (autophagy related 14): enables, IBA; IEA; ISO
- Uqcc4 (ubiquinol-cytochrome c reductase complex assembly factor 4): enables, IEA; ISO
- Aifm1 (apoptosis inducing factor, mitochondria associated 1): enables, IEA; ISO
- Pdcd6 (programmed cell death 6): enables, IEA; ISO
- Vapb (VAMP associated protein B and C): enables, IBA; IEA; ISO
- Vps41 (VPS41 subunit of HOPS complex): enables, IEA

Genes annotated directly: enables, IBA (21):
Ppp1r9a, Spag4, Amer3, Lamtor2, Atg2a, Samd14, Sun1, Get1, Amer2, Acbd3, Sec16b, Nherf1, Sun5, Atg2b, Nherf2, Pdzk1, Sec16a, Mospd4, Tp53inp1, Amer1, Tp53inp2

Genes annotated directly: enables, ISO (17):
Akap10 Cd53 Emp2 Gpr179 Hras Kras Palm Paqr3 Pex26 Pmp22 Prima1 Rb1cc1 Rragc Sbf1 Sdhc Sdhd Slc9d1

Genes annotated directly: enables, IBA; ISO (5):
Alg14, Atg16l1, Cib1, Sit1, Vapa

Genes annotated directly: enables, ISS; ISO (5):
Lamtor1, Myh9, Nup153, Rraga, Lamtor1l1

Shown not to apply (1):
- Tpr (translocated promoter region, nuclear basket protein): enables, ISS; ISO

Further genes annotated to more specific terms (9):
- Actr1a (actin related protein 1A)
- Ank3 (ankyrin 3)
- Dctn2 (dynactin subunit 2)
- Hip1r (huntingtin interacting protein 1 related)
- Jup (junction plakoglobin)
- Sun2 (Sad1 and UNC84 domain containing 2)
- Syne1 (spectrin repeat containing nuclear envelope protein 1)
- Syne2 (spectrin repeat containing nuclear envelope protein 2)
- Syne3 (spectrin repeat containing, nuclear envelope family member 3)

GO term: protein-membrane adaptor activity
The binding activity of a molecule that brings together a protein or a protein complex with a membrane, either via membrane lipid binding or by interacting with a membrane protein, to establish or maintain the localization of the protein, protein complex or organelle.
Identifier: GO:0043495
Synonyms: protein membrane adaptor; protein membrane adaptor activity
Parent terms: is a protein-macromolecule adaptor activity
Child terms with annotated genes: cytoskeletal protein-membrane anchor activity (6); cytoskeleton-nuclear membrane anchor activity (6)
